Organism: Mus musculus
Source: miEAA, miRPathDB GO Biological process mature

microRNAs (1):
mmu-miR-133b-3p

microRNA set: negative regulation by host of symbiont molecular function
